Organism: Caenorhabditis elegans
Source: WormEnrichr library GO Cellular Component GeneRIF
Set type: genes linked to the term through PubMed papers that mention both

Genes (9):
act-5 dlg-1 eps-8 erm-1 gcy-8 kcc-3 rab-11.1 rab-5 wts-1

Gene list: microvillus (GO:0005902)
